microRNA set: C5orf28
Species: Homo sapiens
Database: miEAA, NPInter mature

microRNAs (8):
hsa-miR-376b-3p hsa-miR-4644 hsa-miR-376a-3p hsa-miR-369-3p hsa-miR-382-5p hsa-miR-374a-3p hsa-miR-877-3p hsa-miR-374b-3p
